CDC6
Homo sapiens, miEAA, miRTarBase mature

microRNAs (27):
- hsa-miR-10a-5p
- hsa-miR-10b-5p
- hsa-miR-142-3p
- hsa-miR-193b-3p
- hsa-miR-26a-5p
- hsa-miR-32-5p
- hsa-miR-339-5p
- hsa-miR-361-3p
- hsa-miR-4421
- hsa-miR-4684-5p
- hsa-miR-501-5p
- hsa-miR-548aa
- hsa-miR-548ap-3p
- hsa-miR-548as-3p
- hsa-miR-548at-3p
- hsa-miR-548ay-3p
- hsa-miR-548c-3p
- hsa-miR-548t-3p
- hsa-miR-5699-3p
- hsa-miR-593-3p
- hsa-miR-615-3p
- hsa-miR-6732-3p
- hsa-miR-675-5p
- hsa-miR-6818-3p
- hsa-miR-6895-3p
- hsa-miR-92a-3p
- hsa-miR-92b-3p
